Organism: Rattus norvegicus
Source: Alliance of Genome Resources disease annotations
Evidence codes: IEA electronic annotation

Associated genes (1):
- Dnmt3a (DNA methyltransferase 3 alpha): implicated via orthology, IEA based on DNMT3A (Hsa), Dnmt3a (Mmu)

Disease: Tatton-Brown-Rahman syndrome
A syndromic intellectual disability characterized by tall stature, a distinctive facial appearance, and impaired intellectual development that has material basis in heterozygous mutation in the DNMT3A gene on chromosome 2p23.3.
Identifier: DOID:0112339
Synonyms: DNMT3A overgrowth syndrome; DOS; Tatton-Brown-Rahman overgrowth syndrome; TBRS
Parent terms: is a autosomal dominant disease; is a syndromic intellectual disability; is a syndrome; is a Gigantism; is a Growth Disorders
